Organism: Mus musculus
Source: miEAA, GO Annotations indirect mature

microRNAs (2):
mmu-miR-122-5p, mmu-miR-34b-5p

microRNA set: response to iron ion starvation (GO:1990641)
